Relations of Homo sapiens CDK2AP2 in curated interaction databases, through Pathway Commons

CDK2AP2 interacts with A2M (IntAct/BioGRID) [PMID 21900206]; APP (BioGRID) [PMID 21832049]; BCAR1 (BioGRID) [PMID 33001583]; BCL11A (BioGRID) [PMID 33283408]; CBL (BioGRID) [PMID 36470425]; CDK2AP1 (BIND/BioGRID/HPRD) [PMID 14985111]; CHD3 (BioGRID) [PMID 33283408]; CHD4 (BioGRID) [PMID 33283408]; CHD5 (BioGRID) [PMID 33283408]; DBN1 (IntAct/BioGRID) [PMID 21900206]; DDX39A (BioGRID) [PMID 32393512]; EED (IntAct/BioGRID) [PMID 21900206]; EEF1G (IntAct/BioGRID) [PMID 21900206]; GATAD2A (BioGRID) [PMID 33283408]; GATAD2B (BioGRID) [PMID 33283408]; HDAC1 (IntAct/BioGRID) [PMID 21258344, 33283408]; HDAC2 (IntAct/BioGRID) [PMID 21258344, 33283408, 35271311]; HNF4A (BIND) [PMID 14988562]; HSF4 (IntAct/BioGRID) [PMID 21900206]; IKZF1 (IntAct/BioGRID) [PMID 21900206]; KIAA0825 (BioGRID) [PMID 33283408]; KPNA6 (BioGRID) [PMID 33283408]; MAP6 (BioGRID) [PMID 33283408]; MBD2 (BioGRID) [PMID 33283408]; MBD3 (BioGRID) [PMID 33283408].
CDK2AP2 interacts with MBTPS1 (IntAct/BioGRID) [PMID 21900206]; MRFAP1L1 (IntAct/BioGRID) [PMID 25416956, 32296183]; MSRB3 (BioGRID) [PMID 33283408]; MTA1 (BioGRID) [PMID 33283408]; MTA2 (BioGRID) [PMID 33283408]; MTA3 (IntAct/BioGRID) [PMID 21258344, 33283408]; MYC (BioGRID) [PMID 35013218]; MYCN (BioGRID) [PMID 35013218]; PTN (HPRD) [PMID 16169070]; PYCR1 (IntAct/BioGRID) [PMID 21900206]; RBBP4 (BioGRID) [PMID 33283408]; RBBP7 (BioGRID) [PMID 33283408]; RCC1 (IntAct/BioGRID) [PMID 21900206]; RPLP1 (IntAct/BioGRID) [PMID 21900206]; SALL4 (BioGRID) [PMID 33283408]; TRA2A (IntAct/BioGRID) [PMID 21900206]; TRPS1 (BioGRID) [PMID 33283408]; WARS1 (IntAct/HPRD) [PMID 16169070]; YIF1A (IntAct/BioGRID) [PMID 21900206]; ZBTB48 (IntAct/BioGRID) [PMID 21900206]; ZMYND8 (BioGRID) [PMID 33283408]; ZNF219 (BioGRID) [PMID 33283408]; ZNF579 (BioGRID) [PMID 33283408]; ZNF687 (BioGRID) [PMID 33283408].